Enterochromaffin-Like Cell Carcinoid
Homo sapiens, Harmonizome dataset DisGeNET Gene-Disease Associations

Link: https://www.disgenet.org/browser/0/1/0/C1266029
Set type: disease
Association: gene-disease associations curated from genetic association studies
Measurement: genetic association by data aggregation from genome-wide association and other genetic association studies

Genes (8):
- BCL2 (BCL2 apoptosis regulator)
- PIK3CB (phosphatidylinositol-4,5-bisphosphate 3-kinase catalytic subunit beta)
- PIK3CG (phosphatidylinositol-4,5-bisphosphate 3-kinase catalytic subunit gamma)
- PIK3CD (phosphatidylinositol-4,5-bisphosphate 3-kinase catalytic subunit delta)
- PIK3CA (phosphatidylinositol-4,5-bisphosphate 3-kinase catalytic subunit alpha)
- MEN1 (menin 1)
- MMP7 (matrix metallopeptidase 7)
- GAST (gastrin)
